# molecular carrier activity

Organism: Caenorhabditis elegans
Source: Gene Ontology annotations
Aspect: molecular function
Evidence codes: IBA biological aspect of ancestor

Directly binding to a specific ion or molecule and delivering it either to an acceptor molecule or to a specific location.

Genes annotated directly (1):
- mmad-1 (Methylmalonic aciduria and homocystinuria type D homolog, mitochondrial): enables, IBA

Further genes annotated to more specific terms (101):
- abch-1 (ABC transporter domain-containing protein)
- abt-1 (ABC transporter domain-containing protein)
- abt-2 (ABC transporter domain-containing protein)
- abt-4 (ABC transporter domain-containing protein)
- abt-5 (ABC transporter domain-containing protein)
- atg-9 (Autophagy-related protein 9)
- C01F1.6 (Ankyrin repeat domain-containing protein)
- catp-8 (putative manganese-transporting ATPase catp-8)
- cav-2 (Caveolin-2)
- ced-7 (ABC transporter ced-7;ABC transporter domain-containing protein)
- ced-8 (Cell death abnormality protein 8)
- cee-1 (Get4 family protein)
- chaf-1 (Chromatin assembly factor 1 subunit A dimerization domain-containing protein)
- cox-17 (Cytochrome c oxidase copper chaperone)
- cox-18 (Cytochrome OXidase assembly protein)
- dph-3 (DPH-type MB domain-containing protein;Diphthamide biosynthesis protein 3)
- dsc-4 (Microsomal triglyceride transfer protein homolog)
- emc-1 (ER membrane protein complex subunit 1;WD_REPEATS_REGION domain-containing protein)
- emc-2 (ER membrane protein complex subunit 2)
- emc-3 (ER membrane protein complex subunit 3)
- emc-5 (Membrane magnesium transporter)
- emc-6 (ER membrane protein complex subunit 6)
- epg-3 (Ectopic P granules protein 3;Transmembrane protein 49)
- F23F1.5 (Snurportin-1)
- F25H2.4 (MPN domain-containing protein)
- F42A6.6 (Hikeshi-like N-terminal domain-containing protein;Hikeshi-like domain-containing protein)
- F53B2.5 (Importin subunit alpha)
- frh-1 (Frataxin, mitochondrial)
- glb-16 (GLOBIN domain-containing protein)
- glb-19 (Globin domain-containing protein)
- glb-24 (Globin domain-containing protein)
- glb-25 (Globin domain-containing protein)
- glb-26 (Globin-like protein 26)
- glb-27 (Globin domain-containing protein)
- glb-29 (Globin domain-containing protein)
- glb-3 (Globin domain-containing protein)
- glb-32 (Globin domain-containing protein)
- glb-34 (Globin domain-containing protein)
- glb-5 (Globin domain-containing protein)
- glb-6 (Globin-like protein 6)
- glb-7 (Globin domain-containing protein)
- glb-8 (Globin domain-containing protein)
- glb-9 (Globin domain-containing protein;Globin-like protein 9)
- hsp-16.1 (Heat shock protein Hsp-16.1/Hsp-16.11)
- hsp-16.11 (Heat shock protein Hsp-16.1/Hsp-16.11)
- hsp-16.41 (Heat shock protein Hsp-16.41)
- hsp-16.48 (Heat shock protein Hsp-16.48/Hsp-16.49)
- hsp-16.49 (Heat shock protein Hsp-16.48/Hsp-16.49)
- ima-1 (Importin subunit alpha-1)
- ima-2 (Importin subunit alpha-2)
- ima-3 (Importin subunit alpha-3)
- imb-1 (Importin N-terminal domain-containing protein)
- imb-2 (Importin N-terminal domain-containing protein)
- imb-3 (Importin N-terminal domain-containing protein)
- K08E4.2 (Glycolipid transfer protein domain-containing protein)
- mlt-8 (uncharacterized protein)
- ndab-1 (Acyl carrier protein)
- ndab-2 (Acyl carrier protein)
- nubp-1 (Cytosolic Fe-S cluster assembly factor NUBP1 homolog)
- oxa-1 (Membrane insertase YidC/Oxa/ALB C-terminal domain-containing protein)
- pitp-1 (DDHD domain-containing protein)
- prel-1 (PRELI/MSF1 domain-containing protein)
- prel-3 (PRELI/MSF1 domain-containing protein)
- ran-4 (putative nuclear transport factor 2)
- sco-1 (Thioredoxin domain-containing protein)
- scrm-1 (Phospholipid scramblase)
- scrm-2 (Phospholipid scramblase)
- scrm-3 (Phospholipid scramblase)
- scrm-4 (Phospholipid scramblase)
- scrm-5 (Phospholipid scramblase)
- scrm-6 (Phospholipid scramblase)
- scrm-7 (Phospholipid scramblase)
- scrm-8 (Phospholipid scramblase)
- spt-16 (FACT complex subunit spt-16)
- tag-296 (Glycolipid transfer protein domain-containing protein)
- tag-340 (START domain-containing protein)
- tat-1 (Phospholipid-transporting ATPase tat-1)
- tat-2 (Phospholipid-transporting ATPase)
- tat-3 (Phospholipid-transporting ATPase)
- tat-4 (Phospholipid-transporting ATPase)
- tat-5 (Phospholipid-transporting ATPase;putative phospholipid-transporting ATPase tat-5)
- tat-6 (Phospholipid-transporting ATPase)
- tsr-1 (Xpo1 domain-containing protein)
- vit-1 (Vitellogenin-1)
- vit-2 (Vitellogenin-2)
- vit-3 (Vitellogenin-3)
- vit-4 (Vitellogenin-4)
- vit-5 (Vitellogenin-5)
- vit-6 (Vitellogenin-6)
- vps-13A (Vacuolar protein sorting-associated protein 13)
- vps-13D (Ricin B-type lectin domain-containing protein)
- vps-72 (Vacuolar protein sorting-associated protein 72 homolog)
- xpo-1 (Exportin-1 C-terminal domain-containing protein;Importin N-terminal domain-containing protein)
- xpo-2 (Exportin-2;Exportin-2 C-terminal domain-containing protein)
- xpo-7 (Exportin-7)
- Y43F8C.7 (ER membrane protein complex subunit 10)
- Y54F10AR.1 (Phosphatidylinositol transfer protein N-terminal domain-containing protein)
- Y69A2AR.16 (Exportin-4)
- Y71G12B.17 (Phosphatidylinositol transfer protein N-terminal domain-containing protein)
- Y82E9BR.14 (Glycolipid transfer protein domain-containing protein)
- ZC328.3 (VASt domain-containing protein)

Identifier: GO:0140104
Parent terms: is a molecular_function
Child terms with annotated genes: lipid carrier activity (44); oxygen carrier activity (15); metallochaperone activity (5); nucleocytoplasmic carrier activity (15); phosphopantetheine-dependent carrier activity (2); protein carrier activity (20)
